Organism: Caenorhabditis elegans
Source: WormBase anatomy annotations

Genes expressed here (4):
- egl-18 (Putative transcription factor egl-18): WBPaper00004833
- elt-6 (Transcription factor elt-6): WBPaper00004833
- hlh-2 (Helix-loop-helix protein hlh-2): WBPaper00002826
- pha-4 (Defective pharyngeal development protein 4): WBPaper00031983

Genes expressed here: WBPaper00040986 (12):
ceh-21, ceh-41, dhhc-10, die-1, egl-27, fkh-4, pal-1, R144.3, saeg-2, sdz-28, sup-37, zip-8

Structure: MSpaapa
embryonic cell
Identifier: WBbt:0006554
Parent terms: is a embryonic cell
